Organism: Homo sapiens
Source: miEAA, miRTarBase mature

microRNAs (35):
- hsa-miR-4728-5p
- hsa-miR-149-3p
- hsa-miR-320a-3p
- hsa-miR-3664-3p
- hsa-miR-4433a-3p
- hsa-miR-143-3p
- hsa-miR-3689a-3p
- hsa-miR-3689c
- hsa-miR-7106-5p
- hsa-miR-6799-5p
- hsa-miR-485-5p
- hsa-miR-4478
- hsa-miR-6884-5p
- hsa-miR-1273h-5p
- hsa-miR-6785-5p
- hsa-miR-6088
- hsa-miR-510-5p
- hsa-miR-30b-3p
- hsa-miR-4768-3p
- hsa-miR-4770
- hsa-miR-6894-5p
- hsa-miR-6823-3p
- hsa-miR-3929
- hsa-miR-6883-5p
- hsa-miR-4708-5p
- hsa-miR-6780a-5p
- hsa-miR-665
- hsa-miR-2114-3p
- hsa-miR-335-5p
- hsa-miR-4695-5p
- hsa-miR-6871-5p
- hsa-miR-3689b-3p
- hsa-miR-512-5p
- hsa-miR-6807-5p
- hsa-miR-6779-5p

microRNA set: PLCD3
